MSaappppa
Caenorhabditis elegans, WormBase anatomy annotations

Embryonic cell of pedigree MSaappppa.

Identifier: WBbt:0006173
Parent terms: is a body wall muscle cell from MS lineage; is a embryonic cell; is a VML muscle

Genes expressed here (3):
- hlh-1 (Myoblast determination protein 1 homolog): WBPaper00001358
- egl-18 (Putative transcription factor egl-18): WBPaper00004833
- elt-6 (Transcription factor elt-6): WBPaper00004833
